D-Glucose
Homo sapiens, Harmonizome dataset HMDB Metabolites of Enzymes

A glucose with D-configuration. (Chemical Entities of Biological Interest Ontology, CHEBI_17634)

Link: http://www.hmdb.ca/metabolites/HMDB00122
Set type: metabolite
Association: protein-metabolite associations by manual literature curation
Measurement: association by literature curation

Genes (29):
ADPGK, AGL, B4GALT1, B4GALT2, G6PC1, G6PC2, G6PC3, GAA, GANAB, GANC, GBA1, GBA2, GBA3, GCK, GCKR, GLA, GPI, HK1, HK2, HK3, HKDC1, LALBA, LCT, MGAM, MOGS,
PGM1, SI, SLC2A1, TREH
